Organism: Homo sapiens
Source: DIANA-TarBase v9

Targets supported by HITS-CLIP (16):
ATP6V1A CDH11 ENSG00000267261 FBN1 FLNA FN1 HSPA8 KPNB1 PLOD2 PPM1D RAB5C RAI14 SPARC THBS2 TIPARP USP12

microRNA: hsa-miR-10395-3p
